Disease: epidermolysis bullosa dystrophica
Species: Danio rerio
Database: Alliance of Genome Resources disease annotations
Description: An epidermolysis bullosa that is characterized by formation of recurrent blisters secondary to minor trauma in the skin and mucosa, especially in the hands, feet, knees, and elbows, and has material basis in mutation in COL7A1 gene, which encodes a protein that assists assembly of type VII collagen.
Identifier: DOID:4959
Synonyms: dystrophic epidermolysis bullosa; dystrophic epidermolysis bullosas; EBR1; RDEB
Parent terms: is a epidermolysis bullosa; is a collagen disease
Child terms with annotated genes: recessive dystrophic epidermolysis bullosa (2); autosomal dominant dystrophic epidermolysis bullosa (1); pretibial dystrophic epidermolysis bullosa (1); transient bullous dermolysis of the newborn (1)
Evidence codes: IEA electronic annotation

Associated genes (2):
- igfbp3 (insulin like growth factor binding protein 3): marker via orthology, IEA based on IGFBP3 (Hsa)
- col7a1 (collagen, type VII, alpha 1): implicated via orthology, IEA based on COL7A1 (Hsa)

Further genes annotated to more specific terms (1):
- grip1 (glutamate receptor interacting protein 1)
